SNARE complex assembly
Xenopus tropicalis, Gene Ontology annotations

The aggregation, arrangement and bonding together of a set of components to form a SNARE complex, a protein complex involved in membrane fusion; a stable ternary complex consisting of a four-helix bundle, usually formed from one R-SNARE and three Q-SNAREs with an ionic layer sandwiched between hydrophobic layers.

Identifier: GO:0035493
Parent terms: is a protein-containing complex assembly; part of vesicle fusion
Aspect: biological process
Evidence codes: IBA biological aspect of ancestor

Genes annotated directly: involved in, IBA (5):
uvrag, vamp1, vamp2, vamp3, vamp8
